glycine-gated chloride channel complex
Mus musculus, Gene Ontology annotations

A protein complex that forms a transmembrane channel through which chloride ions may pass in response to glycine binding to the channel complex or one of its constituent parts.

Identifier: GO:0016935
Parent terms: is a chloride channel complex; is a plasma membrane protein complex
Aspect: cellular component
Evidence codes: IEA electronic annotation; ISO sequence orthology; ISS sequence or structural similarity

Genes annotated directly (3):
- Glrb (glycine receptor, beta subunit): part of, ISS; IEA; ISO
- Glra1 (glycine receptor, alpha 1 subunit): part of, IEA; ISO
- Glra3 (glycine receptor, alpha 3 subunit): part of, ISS; IEA; ISO
